Abnormality of the preputium
Homo sapiens, DisGeNET, all sources

UMLS: C4022016
Class: Anatomical Abnormality

Score 0.1 to 0.3 (22):
BRCA1, BRCA2, ERCC4, FANCA, FANCC, FANCD2, FANCE, FANCB, FANCF, FANCG, RAD51, RAD51C, XRCC2, MAD2L2, UBE2T, FANCL, RFWD3, FANCI, FANCM, PALB2, BRIP1, SLX4
